# NEURODEVELOPMENTAL DISORDER WITH DYSMORPHIC FACIES, IMPAIRED SPEECH, AND HYPOTONIA

Organism: Homo sapiens
Source: Rat Genome Database disease ontology annotations
Evidence codes: IAGP association of genotype and phenotype

An autosomal recessive disorder characterized by global developmental delay and impaired intellectual development with poor speech and language acquisition.

Genes annotated directly (1):
- MADD (MAP kinase activating death domain): IAGP from ClinVar; IAGP from OMIM; IAGP from ClinVar PMID:25741868; 1 more

Identifier: DOID:9004709
Synonyms: NEDDISH
Parent terms: is a Facies; is a Neurodevelopmental Disorders; is a Muscle Hypotonia; is a speech disorder
